Organism: Homo sapiens
Source: miEAA, miRTarBase mature

microRNAs (14):
hsa-miR-1277-5p, hsa-miR-190a-3p, hsa-miR-3120-3p, hsa-miR-3145-3p, hsa-miR-335-5p, hsa-miR-369-3p, hsa-miR-374a-5p, hsa-miR-374b-5p, hsa-miR-410-3p, hsa-miR-5011-5p, hsa-miR-545-3p, hsa-miR-5692b, hsa-miR-5692c, hsa-miR-6083

microRNA set: SYP
